# PMC5099876-srep36754.nxml--Annotated Genes Up-Regulated Down-Regulated

Organism: Homo sapiens
Source: Enrichr library Rummagene signatures
Set type: gene sets mined from supplementary tables of open-access papers
Resource: https://rummagene.com/

Labelled up (11):
ABCB1 ABCD1 BCL2 CD93 DNAJC11 JAG2 LRP10 MMP9 NEIL3 RAB24 SH3KBP1

Study: PMC5099876
